Gene signatures from one study
Organism: Homo sapiens
Source: MSigDB 2026.2.Hs, chemical and genetic perturbations
Publication: Kyng KJ et al., PMID 14527998

Werner syndrome (WS) is a premature aging disorder, displaying defects in DNA replication, recombination, repair, and transcription. It has been hypothesized that several WS phenotypes are secondary consequences of aberrant gene expression and that a transcription defect may be crucial to the development of the syndrome. We used cDNA microarrays to characterize the expression of 6,912 genes and ESTs across a panel of 15 primary human fibroblast cell lines derived from young donors, old donors, and WS patients. Of the analyzed genes, 6.3% displayed significant differences in expression when either WS or old donor cells were compared with young donor cells. This result demonstrates that the WS transcription defect is specific to certain genes. Transcription alterations in WS were strikingly similar to those in normal aging: 91% of annotated genes displayed similar expression changes in WS and in normal aging, 3% were unique to WS, and 6% were unique to normal aging. We propose that a defect in the transcription of the genes as identified in this study could produce many of the complex clinical features of WS. The remarkable similarity between WS and normal aging suggests that WS causes the acceleration of a normal aging mechanism. This finding supports the use of WS as an aging model and implies that the transcription alterations common to WS and normal aging represent general events in the aging process.

KYNG_NORMAL_AGING_DN
Genes distinctly down-regulated in primary fibroblast cultures from normal old donors compared to those from normal young donors. Source: Table 7S: Normal Old < 0 & |Normal Old -WS| >= 0.5.
19 genes: BHLHE40, CCN2, CLSPN, COG6, GORAB, H2AC6, HADH, HSD17B4, IGFBP3, IL17RB, KDSR, LIG4, MT1X, PICALM, PTEN, PWWP2A, RGCC, TIMD4, WWC1

KYNG_NORMAL_AGING_UP
Genes distinctly up-regulated in primary fibroblast cultures from normal old donors compared to those from normal young donors. Source: Table 7S: Normal Old > 0 & |Normal Old - WS| >= 0.5.
15 genes: CDIN1, EIF3L, FRA10AC1, GNAL, GOLPH3, ITGA2, PLD3, PMEPA1, RTCB, SAT1, SHC3, SNX8, SOAT1, TAF10, ZNF260

KYNG_WERNER_SYNDROM_AND_NORMAL_AGING_DN
Genes down-regulated similarly in primary fibroblast cultures from Werner syndrom patients and normal old donors compared to those from normal young donors. Source: Table 7S: Normal old < 0 & WS < 0 & |Normal Old - WS| < 0.5.
194 genes: ZNF440, MYL6, SLC6A12, POLRMT, MED22, DPM1, FAM120A, CYP3A7, CLDN10, ZFP36L2, USP4, CHI3L1, RNPS1, MCM9, PRCC, EPB42, PDIA3, NHSL1, BAZ2A, CSF3R, STAM, PTH, TNRC6B, UFD1, BORCS8, DDX17, ALAS2, ASMT, DYRK4, RIT1, IGF2, ARPC2, NEDD4, MPI, TUBA4A, BEX2, IRF9, BCL2A1, SPINT2, SAV1, VKORC1L1, TJP2, CAPZA1, GSTM4, MORC3, SDHAP1, WWTR1, ZSCAN9, SLC25A16, METTL1, DGKA, INPPL1, CDC27, ADAR, ALDH6A1, FGFR2, ZBTB4, IL13RA1, CKAP5, CNN2, TMEM263, LRRC17, RGN, MCFD2, IL40, SLAMF8, POLR2A, AADAC, PDE6G, KARS1, IGF2R, BAP1, WFDC2, MADD, PSEN1, CKMT1B, BMAL2, MRPL4, PVALB, MGAT2, PMS2P1, USO1, ATP1B3, LRRIQ3, TMEM187, PCP4, PDAP1, RND3, UBE2N, SRSF1, GGT5, ST14, AMMECR1, AIP, CYFIP1, MIA3, ABR, MAP2K4, SDC4, PDXDC1, NUCB1, PSG1, CCL14, BABAM2, SGK1, GRB2, THOC1, HNRNPF, CLK2, DPF2, DAD1, LGMN, DKK3, HNRNPH1, CMTR1, FOXM1, AAMP, COPS5, COASY, SLC35A1, ATP7A, TXNRD1, ROPN1L, PLEKHG5, TMED1, MNDA, TM4SF1, STX5, BECN1, SUMO1, LPIN1, COG2, HS6ST1, IGFBP6, TRDN, TGFBR2, KCTD4, DDT, FGR, AMFR, PSMA5, KIF5B, GSTO1, ZNF449, POLR2J, IL2RB, CDC123, CD8A, DHCR24, CBX3, ZNF32, LINC02615, HINT1, RPL28, GM2A, EIF2AK1, PHKB, TFDP2, CACNA1D, PUDP, DRAP1, CTDSPL, MYO18A, MTCL1, SFTPA2, PPP6C, ARPC1A, SERPINB9P1, RALY, ARHGDIB, CCT2, CDK2AP1, GFAP, ADCY7, SLC16A2, ZC3HAV1L, MED13L, CYTH1, FCMR, GSPT1, SMARCA1, CUL2, BDNF, ATP6V0A1, FXN, SMARCB1, CDC20, STK38, SNRPD2, ECE1, ZNF629, HCCS, NEURL1, USP6NL

KYNG_WERNER_SYNDROM_AND_NORMAL_AGING_UP
Genes up-regulated similarly in primary fibroblast cultures from Werner syndrom patients and normal old donors compared to those from normal young donors. Source: Table 7S: Normal Old > 0 & WS > 0 & |Normal Old - WS| < 0.5.
80 genes: TP53I11, SAC3D1, PATL1, PTCH1, QTMAN, PRKAR1B, CPB2, C14orf119, ZNF529, NPEPPS, DCBLD2, PLAG1, HACL2, CHIT1, RPS6KA4, CHEK1, NUDT21, CCNL2, TNFRSF10B, SHISAL1, PRKAB1, RNF4, PCNA, TNFRSF12A, TCF7L2, MARK3, LARP4B, MECOM, DNASE1, NRXN2, SEMA7A, SRSF7, DAB2, HNRNPH1, ARMC8, MYCN, AMD1, ADD1, OMA1, ADGRF5, HSPB8, RPS6, PIM1, B4GALT1, GABRA2, NR1H3, MPO, PRDX6, GGH, RGPD4, KIF20B, GCSH, MIMS1, LARP4, NDRG1, TCHH, SART3, NOVA2, BTBD1, CDK1, PIK3CA, STAMBP, BTG2, MBD1, PRELID3B, ARHGAP5, RBM17, KTN1, DYNLT3, SLC4A1, PRKAB2, APOB, SLC2A2, INPP5E, RAB11A, SIRAL2, MYD88, ELP3, ENTPD4, TIAL1

KYNG_WERNER_SYNDROM_DN
Genes distinctly down-regulated in primary fibroblast cultures from Werner syndrom patients compared to those from normal young donors. Source: Table 7S: WS > 0 & |Normal Old - WS| >= 0.5.
19 genes: PMEPA1, H2AC6, PTEN, RGCC, KDSR, MT1X, IL17RB, GOLPH3, WWC1, GORAB, TIMD4, TAF10, BHLHE40, HSD17B4, CLSPN, ZNF260, COG6, PWWP2A, SHC3

KYNG_WERNER_SYNDROM_UP
Genes distinctly up-regulated in primary fibroblast cultures from Werner syndrom patients compared to those from normal young donors. Source: Table 7S: WS > 0 & |Normal Old - WS| >= 0.5.
15 genes: FRA10AC1, EIF3L, RTCB, SAT1, GNAL, IGFBP3, PLD3, HADH, CCN2, CDIN1, PICALM, ITGA2, LIG4, SNX8, SOAT1
